Organism: Schizosaccharomyces pombe
Source: Gene Ontology annotations
Aspect: molecular function
Evidence codes: IBA biological aspect of ancestor; IDA direct assay; IEA electronic annotation

Genes annotated directly (2):
- nth1 (DNA endonuclease III): enables, IEA; IBA
- apn2: enables, IDA PMID:24559510; IBA

GO term: DNA-(apurinic or apyrimidinic site) endonuclease activity
Catalysis of the cleavage of the C-O-P bond in the AP site created when DNA glycosylase removes a damaged base, involved in the DNA base excision repair pathway (BER).
Identifier: GO:0003906
Synonyms: abasic deoxyendoribonuclease activity; AP deoxyendoribonuclease activity; apurinic deoxyendoribonuclease activity; apurinic/apyrimidinic endodeoxyribonuclease activity; apyrimidinic deoxyendoribonuclease activity; deoxyribonuclease (apurinic or apyrimidinic) activity
Parent terms: is a DNA endonuclease activity
Child terms with annotated genes: class I DNA-(apurinic or apyrimidinic site) endonuclease activity (1)
